# Scheuermann disease

Organism: Homo sapiens
Source: Enrichr library Rare Diseases GeneRIF Gene Lists
Set type: genes associated with a disease
Resource: https://www.ncbi.nlm.nih.gov/gene/about-generif

Genes (12):
- ABCB1 (ATP binding cassette subfamily B member 1)
- CFTR (CF transmembrane conductance regulator)
- COL9A3 (collagen type IX alpha 3 chain)
- CUL5 (cullin 5)
- HLA-DQB1 (major histocompatibility complex, class II, DQ beta 1)
- HLA-DRB1 (major histocompatibility complex, class II, DR beta 1)
- NAMPT (nicotinamide phosphoribosyltransferase)
- NPAT (nuclear protein, coactivator of histone transcription)
- PABPN1 (poly(A) binding protein nuclear 1)
- PPP2R1B (protein phosphatase 2 scaffold subunit Abeta)
- PSENEN (presenilin enhancer, gamma-secretase subunit)
- RER1 (retention in endoplasmic reticulum sorting receptor 1)
